# U4/U6 x U5 tri-snRNP complex

Organism: Canis lupus familiaris
Source: Gene Ontology annotations
Aspect: cellular component
Evidence codes: IBA biological aspect of ancestor; IEA electronic annotation

A ribonucleoprotein complex that is formed by the association of the U4/U6 and U5 snRNPs.

Genes annotated directly (3):
- SNRPD2 (small nuclear ribonucleoprotein D2 polypeptide): part of, IBA
- A0A8I3NPH2: part of, IBA
- A0A8I3MYH2: part of, IBA

Genes annotated directly: part of, IEA; IBA (5):
- SART1 (spliceosome associated factor 1, recruiter of U4/U6.U5 tri-snRNP)
- TXNL4A (thioredoxin like 4A)
- A0A8I3NW38
- PRPF3 (pre-mRNA processing factor 3)
- LSM8 (LSM8 homolog, U6 small nuclear RNA associated)

Genes annotated directly: part of, IBA; IEA (18):
- A0A8I3MN89
- A0A8I3N8H4
- A0A8I3NQJ9
- A0A8I3NSG4
- A0A8I3P279
- A0A8I3PWT6
- A0A8I3Q5I9
- EFTUD2 (elongation factor Tu GTP binding domain containing 2)
- LOC609886 (NHP2-like protein 1)
- LSM2 (LSM2 homolog, U6 small nuclear RNA and mRNA degradation associated)
- LSM3 (LSM3 homolog, U6 small nuclear RNA and mRNA degradation associated)
- LSM5 (LSM5 homolog, U6 small nuclear RNA and mRNA degradation associated)
- LSM6 (LSM6 homolog, U6 small nuclear RNA and mRNA degradation associated)
- PRPF4 (pre-mRNA splicing tri-snRNP complex factor PRPF4)
- PRPF6 (pre-mRNA processing factor 6)
- SNRPB (small nuclear ribonucleoprotein polypeptides B and B1)
- SNRPE (small nuclear ribonucleoprotein polypeptide E)
- ZMAT2 (zinc finger matrin-type 2)

Genes annotated directly: part of, IEA (86):
- LOC119865469 (U4 spliceosomal RNA)
- LOC119869445 (U4 spliceosomal RNA)
- LOC119868696 (U4 spliceosomal RNA)
- LOC119867754 (U4 spliceosomal RNA)
- LOC119868695 (U4 spliceosomal RNA)
- Canis lupus familiaris (dog) U4 spliceosomal RNA (ENSCAFG00845018348.1)
- LOC119866009 (U4 spliceosomal RNA)
- LOC119872759 (U4 spliceosomal RNA)
- RBM42 (RNA binding motif protein 42)
- LOC119867666 (U4 spliceosomal RNA)
- LOC119864074 (U6 spliceosomal RNA)
- Canis lupus familiaris (dog) U4 spliceosomal RNA (ENSCAFG00845010241.1)
- LOC119868623 (U6 spliceosomal RNA)
- LOC119866471 (U4 spliceosomal RNA)
- LOC119872439 (U4 spliceosomal RNA)
- LOC100684393 (small nuclear ribonucleoprotein-associated proteins B and B')
- Canis lupus familiaris (dog) U4 spliceosomal RNA (ENSCAFG00030010736.1, ENSCAFG00845020531.1)
- LOC119865261 (U4 spliceosomal RNA)
- LOC119864807 (U4 spliceosomal RNA)
- PRPF31 (pre-mRNA processing factor 31)
- Canis lupus familiaris (dog) U4 spliceosomal RNA (ENSCAFG00845028186.1)
- USP39 (ubiquitin specific peptidase 39)
- LOC119869450 (U4 spliceosomal RNA)
- LOC119866955 (U4 spliceosomal RNA)
- Canis lupus familiaris (dog) U4 spliceosomal RNA (ENSCAFG00030024910.1, ENSCAFG00040002305.1, ENSCAFG00845028032.1)
- Canis lupus familiaris (dog) U4 spliceosomal RNA (ENSCAFG00030017028.1, ENSCAFG00845001016.1)
- LOC119877638 (NHP2-like protein 1)
- LOC119871735 (U4 spliceosomal RNA)
- Canis lupus familiaris (dog) U4 spliceosomal RNA (ENSCAFG00030015098.1, ENSCAFG00030015110.1, ENSCAFG00040009057.1, ENSCAFG00845006766.1)
- LOC119864841 (U6 spliceosomal RNA)
- Canis lupus familiaris (dog) U4 spliceosomal RNA (ENSCAFG00030015545.1, ENSCAFG00845021102.1)
- Canis lupus familiaris (dog) U4 spliceosomal RNA (ENSCAFG00040024160.1, ENSCAFG00845020794.1)
- LOC119871734 (U4 spliceosomal RNA)
- LOC119871384 (U4 spliceosomal RNA)
- LOC119864049 (U4 spliceosomal RNA)
- LOC119873150 (U4 spliceosomal RNA)
- LOC119865476 (U4 spliceosomal RNA)
- SNRNP40 (small nuclear ribonucleoprotein U5 subunit 40)
- LOC119873535 (U4 spliceosomal RNA)
- LOC119868680 (U4 spliceosomal RNA)
- LOC119869641 (U4 spliceosomal RNA)
- DDX23 (DEAD-box helicase 23)
- LOC119869640 (U4 spliceosomal RNA)
- Canis lupus familiaris (dog) U4 spliceosomal RNA (ENSCAFG00040024354.1, ENSCAFG00845030732.1)
- LOC119874103 (U4 spliceosomal RNA)
- LOC119869661 (U6 spliceosomal RNA)
- LOC119869449 (U4 spliceosomal RNA)
- LOC119873522 (U4 spliceosomal RNA)
- TXNL4B (thioredoxin like 4B)
- Canis lupus familiaris (dog) U4 spliceosomal RNA (ENSCAFG00030010470.1, ENSCAFG00040020387.1, ENSCAFG00845015596.1)
- Canis lupus familiaris (dog) U4 spliceosomal RNA (ENSCAFG00040007190.1, ENSCAFG00845010912.1)
- LOC119872045 (U6 spliceosomal RNA)
- LOC119867240 (U4 spliceosomal RNA)
- LOC119872083 (U4 spliceosomal RNA)
- PRPF8 (pre-mRNA processing factor 8)
- Canis lupus familiaris (dog) U4 spliceosomal RNA (ENSCAFG00845013338.1)
- LOC119881738 (U6 spliceosomal RNA)
- LOC119873806 (U4 spliceosomal RNA)
- LOC119867675 (U4 spliceosomal RNA)
- LOC119865492 (U4 spliceosomal RNA)
- LOC119866469 (U4 spliceosomal RNA)
- LOC119868697 (U4 spliceosomal RNA)
- LOC119866782 (U4 spliceosomal RNA)
- LOC119871727 (U4 spliceosomal RNA)
- LOC119866954 (U4 spliceosomal RNA)
- LOC119870591 (U4 spliceosomal RNA)
- LOC119867241 (U4 spliceosomal RNA)
- LOC119866784 (U4 spliceosomal RNA)
- LOC119867677 (U4 spliceosomal RNA)
- Canis lupus familiaris (dog) U4 spliceosomal RNA (ENSCAFG00030023841.1, ENSCAFG00845020220.1)
- PRPF18 (pre-mRNA processing factor 18)
- LOC119868701 (U4 spliceosomal RNA)
- LOC119869948 (U4 spliceosomal RNA)
- LOC119873454 (U6 spliceosomal RNA)
- LOC119871695 (U6 spliceosomal RNA)
- LOC119865472 (U4 spliceosomal RNA)
- LOC119866952 (U4 spliceosomal RNA)
- Canis lupus familiaris (dog) U4 spliceosomal RNA (ENSCAFG00040006428.1, ENSCAFG00845001091.1)
- A0A8I3QC65
- LOC119869642 (U4 spliceosomal RNA)
- LOC119870588 (U4 spliceosomal RNA)
- LOC119872764 (U4 spliceosomal RNA)
- LOC119874365 (U4 spliceosomal RNA)
- LOC119873529 (U4 spliceosomal RNA)
- LOC119868684 (U4 spliceosomal RNA)
- LOC119869947 (U4 spliceosomal RNA)

Complexes and other annotated entities (46):
- familiaris (dog) U4 spliceosomal RNA (ENSCAFG00040006409.1): part of, IEA
- familiaris (dog) U4 spliceosomal RNA (ENSCAFG00030015238.1): part of, IEA
- familiaris (dog) U4 spliceosomal RNA (ENSCAFG00030021093.1): part of, IEA
- familiaris (dog) lncRNA (ENSCAFG00845009307.1): part of, IEA
- familiaris (dog) lncRNA (ENSCAFG00845022669.1): part of, IEA
- familiaris (dog) U4 spliceosomal RNA (ENSCAFG00040012167.1): part of, IEA
- familiaris (dog) U4 spliceosomal RNA (ENSCAFG00040017106.1): part of, IEA
- familiaris (dog) lncRNA (ENSCAFG00000050918.1): part of, IEA
- familiaris (dog) lncRNA (ENSCAFG00000055290.1): part of, IEA
- familiaris (dog) lncRNA (ENSCAFG00845013187.1): part of, IEA
- familiaris (dog) U4 spliceosomal RNA (ENSCAFG00030022531.1): part of, IEA
- familiaris (dog) lncRNA (ENSCAFG00000037884.3): part of, IEA
- familiaris (dog) lncRNA (ENSCAFG00000050852.1): part of, IEA
- familiaris (dog) U4 spliceosomal RNA (ENSCAFG00040001539.1): part of, IEA
- familiaris (dog) lncRNA (ENSCAFG00000052304.1, ENSCAFG00845017390.1): part of, IEA
- familiaris (dog) U4 spliceosomal RNA (ENSCAFG00030008306.1): part of, IEA
- familiaris (dog) U4 spliceosomal RNA (ENSCAFG00040003596.1): part of, IEA
- familiaris (dog) lncRNA (ENSCAFG00000053840.1): part of, IEA
- familiaris (dog) lncRNA (ENSCAFG00845016373.1): part of, IEA
- familiaris (dog) lncRNA (ENSCAFG00845013786.1): part of, IEA
- familiaris (dog) lncRNA (ENSCAFG00000045267.2): part of, IEA
- familiaris (dog) U4 spliceosomal RNA (ENSCAFG00030002608.1): part of, IEA
- familiaris (dog) lncRNA (ENSCAFG00000056453.1): part of, IEA
- familiaris (dog) lncRNA (ENSCAFG00845023397.1): part of, IEA
- familiaris (dog) U4 spliceosomal RNA (ENSCAFG00040013158.1): part of, IEA
- familiaris (dog) lncRNA (ENSCAFG00845028660.1): part of, IEA
- familiaris (dog) U4 spliceosomal RNA (ENSCAFG00030024447.1, ENSCAFG00040017635.1): part of, IEA
- familiaris (dog) U4 spliceosomal RNA (ENSCAFG00030024819.1): part of, IEA
- familiaris (dog) U4 spliceosomal RNA (ENSCAFG00030007373.1): part of, IEA
- familiaris (dog) U4 spliceosomal RNA (ENSCAFG00030016225.1): part of, IEA
- familiaris (dog) lncRNA (ENSCAFG00000056650.1): part of, IEA
- familiaris (dog) U4 spliceosomal RNA (ENSCAFG00030004823.1): part of, IEA
- familiaris (dog) lncRNA (ENSCAFG00845016355.1): part of, IEA
- familiaris (dog) lncRNA (ENSCAFG00845013782.1): part of, IEA
- familiaris (dog) lncRNA (ENSCAFG00000051070.1): part of, IEA
- familiaris (dog) lncRNA (ENSCAFG00845019871.1): part of, IEA
- familiaris (dog) lncRNA (ENSCAFG00000054202.1): part of, IEA
- familiaris (dog) U4 spliceosomal RNA (ENSCAFG00030015613.1): part of, IEA
- familiaris (dog) U4 spliceosomal RNA (ENSCAFG00030025447.1): part of, IEA
- familiaris (dog) U4 spliceosomal RNA (ENSCAFG00040016593.1): part of, IEA
- familiaris (dog) lncRNA (ENSCAFG00845006198.1): part of, IEA
- familiaris (dog) U4 spliceosomal RNA (ENSCAFG00030024870.1): part of, IEA
- familiaris (dog) U4 spliceosomal RNA (ENSCAFG00030012829.1): part of, IEA
- familiaris (dog) U4 spliceosomal RNA (ENSCAFG00030013838.1): part of, IEA
- familiaris (dog) lncRNA (ENSCAFG00000057039.1): part of, IEA
- familiaris (dog) lncRNA (ENSCAFG00000057430.1, ENSCAFG00845008787.1): part of, IEA

Identifier: GO:0046540
Synonyms: U4/U6.U5 snRNP complex
Parent terms: is a spliceosomal tri-snRNP complex
